# WT1

Organism: Homo sapiens
Source: Harmonizome dataset ChEA Transcription Factor Targets
Set type: transcription factor
Association: target gene-transcription factor associations from low-throughput or high-throughput transcription factor functional studies
Measurement: association by data aggregation

Wilms tumor 1. This gene encodes a transcription factor that contains four zinc-finger motifs at the C-terminus and a proline/glutamine-rich DNA-binding domain at the N-terminus. It has an essential role in the normal development of the urogenital system, and it is mutated in a small subset of patients with Wilms tumor. This gene exhibits complex tissue-specific and polymorphic imprinting pattern, with biallelic, and monoallelic expression from the maternal and paternal alleles in different tissues. Multiple transcript variants have been described. In several variants, there is evidence for the use of a non-AUG (CUG) translation initiation codon upstream of, and in-frame with the first AUG. Authors of PMID:7926762 also provide evidence that WT1 mRNA undergoes RNA editing in human and rat, and that this process is tissue-restricted and developmentally regulated. [provided by RefSeq, Mar 2015] (NCBI Entrez Gene Database, 7490)

Genes (1752):
STK10, ADAMTS15, BCAT1, SMARCA2, TUBB2B, CHRD, UCHL3, INO80, CMTM3, FGFR2, NFATC4, EHBP1, RAB38, PLXNB1, TPM4, LMBRD1, NAB2, DENND11, RASL10B, TOP1, STAT3, PDCD6IP, CSNK1G3, CERT1, VEGFA,
NRF1, TNKS, USP25, ANTXR2, GADD45G, FOXO4, ZBTB7C, DCAF11, S1PR2, YEATS4, WWC2, GIT1, TRIM8, PDE10A, PNKD, ABCD2, KMT2E, CHKA, SGCB, XYLT1, BROX, SMPD1, ACSS1, FOXL1, EEF1A1,
TGFB1, NSG1, PIN1, BIN1, RNF180, GPHN, PLEC, SRPK1, GNAI1, SOX4, HEXIM1, GABRA4, WEE1, MAN2A1, HMGA1, ABHD17C, FAM131A, FZD7, EMC9, APOE, SOD3, PPP3CA, DEDD, SMAD4, KHNYN,
ACTN1, ANKS1A, CSNK1A1, NR4A1, ATF3, TMEM126B, HELLS, SPSB4, LRBA, WIPF2, JAG1, TCF7L2, PDPN, BACC1, PIK3R3, BTBD17, NPR2, EPB41L4A, RPP25, ADAMTS18, DPF3, PPP1R9A, RAD54L2, MB21D2, SOS1,
SLC48A1, FAM20B, ITPR1, TLE1, MNT, BCL2L11, EPB41, TLE3, APRT, NCKAP5L, MYLK, COL27A1, IRF2, CLEC11A, ARVCF, TIMM8B, MAGED1, TOP3B, FNDC3B, NPAS2, LYPD1, HIP1R, MPP3, TP73, KANK2,
MIX23, UBR7, HOXA4, CRIM1, SERTAD4, ZBTB37, GTPBP6, SIRT5, PORCN, SOCS1, STK39, GGNBP2, SEMA4G, USF2, PPP5C, BMPER, RAI14, SYNCRIP, STX16, PSIP1, PUM1, IBA57, EFNB3, VCAN, UNG,
ANAPC5, ADAMTS4, PJA1, FRMD6, MARS2, TNFRSF25, GNB2, TMSB15A, CRCT1, MAP3K12, SATB2, SMURF2, CD99L2, MIDN, SDCBP, HPCA, LRRC59, ZHX2, CTCF, LARP1B, KCNA1, HIBADH, TBX15, DR1, GPD2,
CA11, GPRC5A, ZNF597, USPL1, DNAJC7, NANOS1, TP53I11, ZBTB7A, LGALS1, COBLL1, FEM1B, RBM4B, RSPO1, SEMA3F, RTL5, PIM2, SRSF7, LUC7L2, UAP1, FAM168A, CHEK1, ANP32A, APBB1, MSMO1, PAN3,
PRPF40B, RNF152, PHF23, PDCD4, MGAT4B, KPNA1, PRRX1, PRR14, HIPK2, OPTC, SEMA6A, EDC3, DNAJB12, CA14, TMEM245, USP9X, VIPR1, STAU1, PLXDC2, TOMM20, RALGPS2, LNPEP, TRIM62, SHOX2, BMP4,
LMX1B, TOX3, RARA, CXXC5, ST3GAL6, ZNF148, L1CAM, ALDH5A1, HOMER1, MLLT10, YPEL4, CLMN, ARF5, SLC61A1, CDH11, CRYZL1, MPP2, NOTCH1, SETD7, FOSL2, EIF2B4, NFAT5, CNOT6, SLC27A1, CNEP1R1,
TNFRSF1A, PRKAR1A, SHMT2, NOTCH3, SHF, LDLRAP1, FHOD1, PADI2, SESN3, GNG12, RBBP5, BRD4, ARHGEF2, SLC2A3, GALNT7, ESYT1, INKA2, PANK1, RNPC3, CLCN5, EXOC6, SLC41A3, AR, COA7, ASCL2,
ENPP1, MINK1, BCAM, PRICKLE3, CDIP1, ST6GALNAC6, LPCAT4, PDIA4, FXR1, VASN, DNAJC4, BCCIP, PAFAH1B3, DLK2, ACADM, CRTC3, NCAM1, DMPK, AMMECR1L, GALNT11, SCYL3, ATP8B1, SH3RF2, RRM2, WDTC1,
PIP5K1C, UST, KIF2A, SBSN, CRK, DYNC1LI2, GABRA1, PHLDB1, SLCO3A1, KIF5C, SLC9A2, PTPN5, INPPL1, TCF23, MAP4K4, P4HTM, HMCN1, TXNDC5, FZD4, KIF21B, NOPCHAP1, C1orf35, ZFP3, ADD3, CENATAC,
KPNB1, GID4, NHERF4, SVIL, STAG1, SOX12, GRTP1, MAT2B, SMARCC1, TMEM164, GALNT17, AGAP1, IGSF9, ZFYVE1, CLSTN1, GPD1, ENAH, ZFC3H1, PPM1E, TBC1D2B, PEA15, KLF10, SP4, HHAT, PTPRA,
REV3L, SYN2, TSC22D3, SPIN1, FSTL1, CPD, TMEM121B, UBE2E2, MGAT1, ANXA5, SNCAIP, ARID1A, EVA1B, PLEKHA2, GTPBP3, CD302, GPSM3, SYPL2, OSBPL5, TANC1, ETFB, FRZB, PTPN9, KISS1R, MFSD6,
HSPA1A, TBX2, NR2F2, GAB1, LRP1, KLC2, KCNC2, CHP1, HMG20B, HOXB9, ST3GAL5, TBC1D16, SPCS1, SLC35E1, POGLUT2, SLC4A3, AGO1, SERF1A, MTRES1, DLGAP3, ATXN2L, COX14, PPFIBP1, PDCD11, MAN1A1,
MXRA8, WDFY1, ZMYM2, TMEM38A, PKNOX2, MEGF9, FBXO6, ATP2B4, MERTK, ARHGEF10, SSR3, DOCK4, SULF2, ISYNA1, GKAP1, CCHCR1, DNAJC16, ZC3H13, ZNF503, NUTF2, VPS37D, EDA, DYRK2, ADAMTS19, ARL5A,
ZBTB14, LIN7B, WBP4, PTPN12, FBXL19, SOCS3, CEMIP2, NVL, NR0B1, ZBTB7B, LRRN3, TET2, LOXL1, NKX6-1, ZNF32, UBE2V1, MCAM, COL11A1, PLPP3, U2AF2, IFFO2, CEBPA, CD72, FGF18, CIITA,
RABEPK, GJB5, PTPN1, KCNA3, PHC1, XPR1, SNAP25, VTA1, SIAE, PLAT, SMIM14, KCTD21, VSTM2B, DACH1, VMA12, PRSS12, GLDC, ARPC5, USP14, PCOLCE, RMND5A, FXYD5, PHGDH, ARHGEF26, NTF3,
TFRC, ZNF821, PGAP3, HOXD11, OSBPL9, SLC9D1, LAMB1, ETF1, SLC29A2, SIX1, NHLRC2, LSP1, HCAR1, PCDH7, MSL1, USP5, GLUL, PDGFB, METTL16, BAHD1, RBFOX2, KCNJ2, MARVELD1, ATF2, SLC2A12,
TEX264, UTP14C, GSPT1, SH3RF3, MAP1B, IGF2BP3, TGFB3, SLC37A2, SMTNL2, FZD10, STK24, SSTR3, HNRNPD, MBNL1, FCHSD2, CTF1, SH3BGRL3, VMA22, LCK, ARPC5L, GLRX, MACIR, ZFP36, KLF9, STARD4,
THNSL2, SIPA1, MYO7B, SMPD3, SKA3, ANP32B, TPP1, LDLRAD3, BNIP3L, ZNF24, OXR1, MYBPC2, RNF138, PIK3R1, SCUBE3, MIF4GD, NBL1, MLLT3, PRKACA, FBXW7, COL1A2, AP2A2, PCNA, VAMP4, GNAI3,
G6PC3, ABCC4, CYB5D1, TMEM131L, LRRC8D, HAS2, CTDSP1, NABP1, GHR, PTPRVP, KCTD15, MGAT3, JDP2, RBPMS2, CNOT4, CIC, NKAIN3, SPRED2, NES, NPTN, TBL1XR1, RCC1L, PTGS1, AMER1, RAD51C,
RHOQ, PYGO1, DBNDD2, GALNT12, SHOC2, TSC22D1, PYGL, FBXO3, LONRF3, NID1, NT5C2, DCTN6, P4HA2, ORMDL3, RAI1, SNX9, MAPK1, COL13A1, AQP11, WDR1, KLF3, ESRP1, DNAJB5, DKK2, DAAM2,
SLC29A1, RHOBTB3, GABRA2, ZFP36L1, GPR45, USP16, NDRG1, LRRC4, NAXD, COL4A5, DDX11, UNC13A, CHST15, HNRNPLL, PCBP4, RCHY1, TSPAN5, EGR2, ADGRA2, TGIF1, WWTR1, IKBKE, MMP23B, RORC, ZBTB46,
EIF5A, RMND1, CDK19, SH3TC2, UBR1, PTCH1, RALB, HSD11B2, TMEM35A, PHF10, OSBPL6, RHPN2, UBL3, C18orf54, CCDC102A, SYNC, GSKIP, CRHR1, ZFP36L2, DIRAS2, KAT7, WSB2, FJX1, ZDHHC20, TCF4,
FADS3, PER1, CCND2, TBX3, FBXO16, ISLR, TRIM3, LRFN4, ARHGAP8, RND3, PLEKHF1, SOCS7, NFIB, RCC2, ASXL1, RND1, GFRA2, PBX1, ELL2, RNF135, KCNE3, PAN2, VWA3B, PI4K2A, LY6H,
FIRRM, HDAC2, USP1, RBM26, RRAS2, INTS3, CD151, TCERG1L, JUN, RALGDS, DBI, SMYD3, PGPEP1, ELP1, ARID5A, KCNS2, SPRY2, FN3K, RNF150, CCDC92, RSBN1, UBE2C, MTRFR, SYT12, HMGA2,
IFRD1, ELOVL6, MST1R, DACT1, BRI3, MFN1, ZCCHC24, SRSF6, PLEKHH3, RPS10, XPO1, NEBL, CDH2, PPP1R1B, FAM13B, DLX5, ALMS1, WT1, HOXA2, POU2F2, NCKAP1, ATOH8, MYO1C, SCD5, FXYD6,
MCMBP, CAVIN1, CBX3, PLPPR1, KDM2B, BICD1, INTS6, ZNF462, RAB10, BAIAP2, UBE2D3, DSTYK, DNM1, LHX1, AGPAT3, PTOV1, MAGEB3, PHKA1, DYNC2I2, BCOR, VTI1B, IFNGR1, INPP5F, DNAJC5, SLC35F6,
PCGF2, ETS2, ENPP4, UBTF, SGTB, SHISA3, PLEKHG2, SLC8A2, IMPDH2, ZNF142, KCTD14, LRRC8B, H3-3A, PPP1R3B, RAB3A, DLC1, LLGL1, PIK3IP1, KCTD11, AFF4, TRAPPC5, ARL6IP6, HSP90AB1, SCNN1G, ZFAND3,
C9orf78, NCOA2, SQSTM1, WIPI1, SH3GLB1, WBP1, GET4, BCAR3, SPAG8, CACNB1, DHRS3, DUSP6, IRF2BPL, POLN, RASGRF1, ABI2, RBPMS, DYNC2LI1, TOMM34, SSX2IP, MAPK3, MAP7D1, DUSP23, VCF1, SCAF11,
SYVN1, SRC, PUM2, MMP14, PICALM, RAVER2, USP28, PIP4K2C, CERS6, GNB4, ZFR, FKBP14, LRP8, PLXNA2, KDM3A, OXCT1, CNPY2, TMTC2, PHKA2, B3GNT8, POU3F2, TMEM229B, AP5B1, TMEM69, NEDD4,
MBLAC2, DEK, SBNO2, DNAJC22, PIGP, TNS2, TDRKH, OAF, CHD1, MARK4, NAV1, TPM3, VASP, COL12A1, GPC4, TENT5A, PATZ1, GAS1, ATP5MC1, RBM39, SLC31A2, METTL9, PAX2, BBC3, ITPRID2,
ERLIN1, EIF4EBP1, ALDOA, KDM6B, ARL6IP4, IQGAP2, BTG2, PDE3B, MATR3, COX5A, NXPH3, LDHB, PHF13, FYN, STK26, TRPV4, FOXE3, RPS20, ANTXR1, AJUBA, RAP2A, TTYH2, DHX29, MOV10, FAR1,
TGFBI, TUBB, ZNF574, MLLT6, SLC38A2, BUB1B, SMAD7, PRDX5, RIMS2, DIPK1B, SHISA6, UBE2H, CCR10, DHX35, ILF3, KIF23, KLHL23, NR1I2, HFM1, NHERF1, RGMA, GABBR1, B3GALNT2, MPHOSPH8, KCNS3,
LFNG, B4GALT2, MORF4L2, LEF1, DDIT3, DDR1, PTPRG, ALCAM, ZNF691, ETV6, TEX2, DLAT, C6orf62, FAM110B, IL17RA, PPARGC1B, ARMCX3, TTL, GALNT18, SOCS2, VDR, CCNL1, CELSR1, RMI1, COL1A1,
FOXO3, INSM1, IMPDH1, ARID3B, YWHAZ, CSDC2, CDH24, LBX2, BMP7, ACP6, S100A13, PIAS3, HOXD10, PPP3CB, CHML, PARP1, SLC4A4, PDLIM4, CSNK1G1, FIP1L1, TBC1D1, B3GALT4, RNF139, PLIN3, TNRC18,
NAT9, PDLIM7, RCBTB1, TXNDC16, LMNA, ZCCHC3, DKC1, PRKAR2B, FBXO32, HEYL, TOB1, ECHDC3, KDM6A, GAD1, GRIFIN, MOB1A, FCHO1, SUN1, TRIM46, SELENOM, RASA4, UTP18, PPT2, VAMP8, PODXL,
WNT11, NRP1, CALM1, ARID5B, TPBG, TCP11L1, HIVEP2, OVOL1, ATP6V1F, ERC2, NUDT4, CASP9, UBAP2L, TUSC3, PTEN, POMP, TMEFF2, RNF24, THUMPD3, PRKCI, ASCL1, TAC1, CERK, SLC35F2, KLF13,
OGA, NCDN, PIM3, CUL5, EYA4, SLC25A37, PPIA, SCAMP1, SLC12A4, PGRMC1, MAGI1, NGDN, DUSP7, S100A11, HIVEP1, DENND5B, CCNI, CALM2, SMOX, VLDLR, GOLM1, LARP6, PWWP2B, ORAI1, ITPR3,
ETV5, SLMAP, GPR146, ATP2C1, TMEM106C, CLIC1, RCN1, GALNT2, SOX2, RPS6KA3, SLC30A1, PPP4R3A, CXorf38, ITGB1, KIF26B, TFE3, RASSF5, CERS5, RBM24, EIF1AX, RUSC1, CBX6, OTX1, SLC3A2, RAB3B,
COL5A1, IGF2, FOXG1, NREP, MARCKSL1, B4GALT6, VDAC1, KHSRP, SS18L1, COL18A1, PALM, PTH1R, ELF1, SLC22A17, FZD8, ADPRH, LAMC1, UNC5C, UBE2E1, C1QTNF7, SMO, ZFHX3, DUSP16, PAXIP1, PLA2G12A,
VCPKMT, PTK7, CACNG2, C1orf21, ADORA1, KLHL26, EEF2K, HECTD2, GLI1, BCL10, RREB1, TMEM11, ICOSLG, ZMAT3, VPS26B, TRPM4, VEZF1, DDX6, R3HDM1, CHD4, MRPL55, MYO1B, TMEM178A, FADS1, MMD,
LCORL, HOXB4, TMEM106B, C1QTNF12, HOXD9, RUFY4, FGF11, CX3CL1, TENM4, KLF16, TRPS1, ATXN2, GATD1, MOB3B, PRCP, PTER, ENPEP, KCNK3, B4GALNT3, PPP1R1A, ADAM11, NCK2, P3H3, AP4S1, LIG4,
FHDC1, RCSD1, RCE1, MYZAP, CARD10, ATXN1, SLC25A5, CMTM8, APEH, TIMELESS, LZTS2, FAM89A, LIMCH1, MAOA, APPBP2, UCK2, ITPR2, KLHL2, TMEM179, TRPC4, TBC1D10A, CORO1B, MRGPRE, RHEB, NUCKS1,
MARCKS, RASAL1, ZNF467, IRX2, CACNB3, CHD3, MOS, CACNA1A, ANKRD40, NTN1, DPYSL5, KLF6, YAP1, TYRO3, FGF16, CDC14A, GRINA, ARHGAP27, DDX5, AARS1, GOLPH3, ARHGAP10, ZNF33A, POLR1D, SEMA3E,
PFN2, NUS1, CASP2, NFKB2, KIF1A, COPZ2, PRKCE, CTBP2, INTS6L, NACC2, FIGN, ZMIZ1, B3GNT2, PTGIR, STUB1, FAM78B, ATP2B1, SIX2, PITPNC1, DCUN1D4, LRRC3, DUSP2, SFXN3, PTGER1, ARHGEF7,
BAZ2B, RADIL, RUNX1, SMAD1, ARHGAP39, METTL6, ATG101, SERPINF2, DNAJB2, ATP6V1B2, EPN3, KAT2B, ABAT, SSBP2, TWIST1, WWC1, ACTG1, NOAZFP, SLC4A2, SF3B3, CDKN1A, LCMT1, MXI1, TNFRSF12A, IER2,
KCTD9, TPD52L1, MTFP1, FBLIM1, RBMS3, TMEM263, APP, ERN1, ING2, MTF2, PLCB3, SPA17, MAFB, THBS1, GABRB3, STAC3, ORC3, ALDH4A1, ACTR10, RIC8B, SIVA1, ITGA5, HOXC9, UBE2T, KCNJ5,
TJAP1, ADGRB1, BHLHE41, HSPB8, EGR3, SLX4, SEMA6D, CALCOCO1, CNOT6L, HOXD3, GTF2IRD2, TMEM132A, CELSR3, EPAS1, DPY19L3, ZNF668, SRF, H2AZ1, ETS1, TLX3, VAMP2, VAC14, RNF144B, HPCAL4, INIP,
USP13, PPP2R2C, PEX19, MYCN, GRIN2A, CDC37L1, DAB1, GFRA1, KLF15, ORC4, RRAD, SATB1, FAM43B, PGM2L1, PDGFC, TAX1BP3, PDP1, KREMEN2, BNIP3, AHDC1, BBX, NR2F1, TUBA3C, NIN, LOXL3,
NFIL3, SKIL, LRCH1, NCOA7, ABCF2, CHTF8, SKAP2, IGF1R, IGDCC4, GABPB1, PTN, TGIF2, HDLBP, MPPE1, YES1, EPS15, FAM13A, SLAIN1, HNRNPL, ACADVL, ITGA3, CSNK2A1, CBR4, PPP1R9B, TRAP1,
MBNL3, WNK4, OLFML2A, SEC24D, GRB14, PRR5L, CHIC2, PAIP2, BACH2, GDF10, MRPL48, KPNA4, TMEM53, PTBP3, LOX, GRM7, CD24, CRTC2, WNT1, MMS19, RSPH1, PCM1, CYP1B1, ENOX1, EVPL,
ATP11C, CBX4, SUSD4, LMO4, FYTTD1, STAC2, MRC2, PLEKHA8, ZDHHC2, DCLRE1A, HADHB, SIAH2, PCMT1, ZC3H7A, CDKN1C, EVA1A, IGFBP6, JPH4, DUSP5, CCNT2, SALL1, TEF, ZBTB18, TMEM237, PRXL2A,
RGMB, CRABP2, SMAD3, IKZF2, LHX2, BNIP1, DUSP4, HOXD4, GRIA3, PITX2, FAABTP, TRMT112, SLIT3, MTDH, EXTL2, CALU, PAG1, CENPF, DYNLL1, MIB1, JUP, TRO, GTF2I, UBE3A, ZBTB1,
IGFBP2, BCAT2, UBN2, DNAJA1, AFAP1L2, HIC1, SORCS1, TMEM59, TMEM256, POU4F1, TRIL, PAX3, DIDO1, C12orf57, PLXDC1, NHERF2, NPDC1, ITPKA, BRSK1, WASL, CDK5R1, IMPA2, RUMY1, MLLT1, SHCBP1L,
ZFTA, LRRC42, TCP11L2, TRERF1, CYP46A1, H1-2, SERTAD1, SCX, TMEM42, EPHB1, ALPL, ZNF316, PTBP1, NAB1, SLC45A3, SAMD4A, LDAF1, DNAAF9, DTNB, IRX3, TACC1, LRCH2, AFTPH, SIX5, LRRN1,
NIBAN1, BTRC, SUGCT, NUAK1, CAMK2G, NEO1, HS3ST3B1, CAMTA2, COG5, PITPNA, LASP1, ITSN1, ASIC4, BRWD1, TRAPPC4, CLOCK, CAPN1, RBBP7, DNAJC17, PPP2R5B, FST, NR4A2, POU2F1, DKK1, FGF20,
PRP4K, SLC2A1, TMC6, FBN2, POLD4, TIAL1, INHBB, CSRNP1, NOS1, EFNA1, SINHCAF, ST6GALNAC5, LRIF1, PRKCH, TMSB4X, KMT2D, REST, SNAP29, UGP2, NOTCH2, USP11, CTDSPL2, SMS, DDX50, CXCR4,
ENOPH1, NLK, RHOG, SHISA5, CBFB, SGK3, RHBDF1, ST8SIA4, DRC8, SLC25A19, CLTC, EP400, DES, HK2, NCOR2, SENP8, RIPK3, EML4, TNPO2, TBL1X, WNK1, GLI3, PURA, CTSB, IFNGR2,
TRIM33, PRKAR1B, PPIC, CGGBP1, ZNF354A, ZFYVE19, KDM5B, UBQLN1, SREBF2, IGF2BP2, TMEFF1, MICAL1, NPTX1, GALNT1, TMEM201, BMP2K, ICAM5, BRICD5, RCOR1, AXIN2, LDLRAD4, MEF2D, ADGRG6, XRN2, ECE1,
IGSF8, BRD2, RTKN, HOXA9, MAPK9, HNF1B, TESK1, DCAF5, SRSF10, RFC5, NAA15, PKDCC, FAM219A, SMARCA5, METRNL, DLL1, SLC32A1, HBQ1, HOXA10, TMEM86A, RBP1, ZYX, PPM1D, USP21, SRSF9,
CXXC4, FERMT2, NRDC, NANS, TGFBR3, FBXL14, PBX2, FASN, ANO6, GSR, SLC25A39, PTGR2, ARNT2, GSTO1, RAB2B, NRG1, UCP2, WDR46, PNMT, PNRC2, PRR15, PALS1, GRK6, MAP3K1, CACNA2D1,
SELENOH, CD63, MAPT, TBCC, CNNM4, MSH6, CLCF1, CACNA1H, DCBLD2, UQCC2, TMEM79, ROBO2, MYL12B, FOXP4, EFNA5, AEBP1, ZFAND5, SIX4, HSPA12B, PARD6G, CTCFL, KANK1, SERINC2, SVOPL, H1-10,
EED, RASGRP2, NR2F6, MSI2, ERBB2, STX6, TIFA, ZFP28, HOXA6, CLDN12, COX20, RASA3, IGF2BP1, PFKP, YRDC, DBP, JPH1, SH3BP1, FARP2, SAMTOR, CDH22, CRY2, MYO9B, MAPRE3, PPP2R1A,
PPP2R5E, GPRC5C, PRAG1, PEPD, DOCK11, PRADC1, VPS25, SH3PXD2A, PFKL, HNRNPK, NFIA, PDGFA, PIP4P2, SPHK1, FUS, GSE1, UBE2R2, ZNF367, WDR26, ARF3, ING1, FOXD2, AXL, PTGR3, PXDC1,
MACROH2A2, MAPKAPK2, HBA2, HOXB6, IRS1, PHF12, MTSS1, AP1G2, PIAS4, TFAP2A, CYS1, LMAN2L, NINJ1, CGNL1, PDZD4, SETD5, PARVA, TBL2, ATP11A, POGZ, LAPTM5, NTN4, SMAD6, CRTC1, NFIC,
BHLHE40, RELB, SLC6A9, GABARAPL1, SLC30A3, EMP1, FGFR3, VGF, DUSP1, SOX11, KCNJ8, MBOAT7, ANP32E, GPR176, ELK3, BEND7, QKI, CNN3, SNAPC2, SLC35B2, AP1S3, TSPAN4, MAPK12, FAF1, EGR1,
AP2A1, FAHD1, RCOR3, IRF3, RAPGEF3, ZFYVE21, RYBP, RAB11FIP5, ST8SIA2, FOXF1, TEAD3, DSCR8, PRAME, GAD2, LPP, PRKG2, CCDC69, ARHGAP18, LGR6, BOC, SCRT1, PIM1, MED14, YWHAE, METTL27,
NDFIP1, ZNF143

Link: http://www.ncbi.nlm.nih.gov/gene/7490
